Pathway: TRKA activation by NGF
Species: Rattus norvegicus
Database: Reactome, Enrichment Map gene sets
Identifier: R-RNO-187042.1
Note: members projected from human orthologs

Genes (2):
Ngf, Ntrk1
